Gene set: TG(18:3(6Z,9Z,12Z)/22:1(13Z)/22:6(4Z,7Z,10Z,13Z,16Z,19Z))
Species: Homo sapiens
Database: Harmonizome dataset HMDB Metabolites of Enzymes
Link: http://www.hmdb.ca/metabolites/HMDB53039
Set type: metabolite
Association: protein-metabolite associations by manual literature curation
Measurement: association by literature curation

Genes (34):
- APOA1 (apolipoprotein A1)
- APOA4 (apolipoprotein A4)
- APOA5 (apolipoprotein A5)
- APOB (apolipoprotein B)
- APOC3 (apolipoprotein C3)
- APOE (apolipoprotein E)
- CD36 (CD36 molecule (CD36 blood group))
- CEL (carboxyl ester lipase)
- CES1 (carboxylesterase 1)
- CETP (cholesteryl ester transfer protein)
- CPT1A (carnitine palmitoyltransferase 1A)
- CPT1B (carnitine palmitoyltransferase 1B)
- CPT2 (carnitine palmitoyltransferase 2)
- DGAT1 (diacylglycerol O-acyltransferase 1)
- DGAT2 (diacylglycerol O-acyltransferase 2)
- LIPA (lipase A, lysosomal acid type)
- LIPC (lipase C, hepatic type)
- LIPE (lipase E, hormone sensitive type)
- LIPF (lipase F, gastric type)
- LIPG (lipase G, endothelial type)
- LPL (lipoprotein lipase)
- MGLL (monoglyceride lipase)
- MOGAT1 (monoacylglycerol O-acyltransferase 1)
- MOGAT2 (monoacylglycerol O-acyltransferase 2)
- MOGAT3 (monoacylglycerol O-acyltransferase 3)
- MTTP (microsomal triglyceride transfer protein)
- P4HB (prolyl 4-hydroxylase subunit beta)
- PLB1 (phospholipase B1)
- PNLIP (pancreatic lipase)
- PNLIPRP1 (pancreatic lipase related protein 1)
- PNLIPRP2 (pancreatic lipase related protein 2 (gene/pseudogene))
- PNPLA3 (patatin like domain 3, 1-acylglycerol-3-phosphate O-acyltransferase)
- PNPLA4 (patatin like domain 4, phospholipase and triacylglycerol lipase)
- SLC27A1 (solute carrier family 27 member 1)
